Relations of Homo sapiens EMILIN3 in curated interaction databases, through Pathway Commons

EMILIN3 interacts with ANKRD50 (BioGRID) [PMID 33961781]; APC (BioGRID) [PMID 33961781]; ARMC8 (BioGRID) [PMID 33961781]; BCAS2 (IntAct/BioGRID) [PMID 32296183]; C1QTNF7 (BioGRID) [PMID 33961781]; CCDC57 (IntAct/BioGRID) [PMID 32296183]; CCL3 (BioGRID) [PMID 33961781]; CCL4 (BioGRID) [PMID 33961781]; CCL4L1 (BioGRID) [PMID 33961781]; CCL4L2 (BioGRID) [PMID 33961781]; CDH23 (BioGRID) [PMID 33961781]; CEACAM8 (BioGRID) [PMID 33961781]; CLEC12B (BioGRID) [PMID 33961781]; CSN1S1 (IntAct/BioGRID) [PMID 28514442, 33961781]; DDX39A (BioGRID) [PMID 32393512]; DICER1 (BioGRID) [PMID 33961781]; DPEP2 (BioGRID) [PMID 26186194]; ERLEC1 (BioGRID) [PMID 26186194]; FBLN5 (BioGRID) [PMID 33961781]; FBXO2 (BioGRID) [PMID 33961781]; FBXO28 (IntAct/BioGRID) [PMID 32296183]; GID4 (BioGRID) [PMID 33961781]; GID8 (BioGRID) [PMID 33961781]; GORASP2 (IntAct/BioGRID) [PMID 32296183]; HECTD3 (BioGRID) [PMID 33961781].
EMILIN3 interacts with KBTBD7 (BioGRID) [PMID 33961781]; KLRG2 (IntAct/BioGRID) [PMID 28514442, 33961781]; LURAP1 (BioGRID) [PMID 33961781]; MAEA (BioGRID) [PMID 33961781]; MEMO1 (IntAct/BioGRID) [PMID 32296183]; MFAP5 (BioGRID) [PMID 33961781]; MKLN1 (BioGRID) [PMID 33961781]; MMP10 (IntAct/BioGRID) [PMID 28514442, 33961781]; NTAQ1 (IntAct/BioGRID) [PMID 32296183]; OLFM4 (BioGRID) [PMID 26186194, 33961781]; P3H3 (BioGRID) [PMID 33961781]; PASK (BioGRID) [PMID 24778252, 33961781]; PDGFRA (BioGRID) [PMID 33961781]; PLAUR (IntAct/BioGRID) [PMID 26186194, 28514442]; PNMA2 (BioGRID) [PMID 33961781]; RANBP10 (BioGRID) [PMID 33961781]; RMND5A (BioGRID) [PMID 33961781]; RMND5B (BioGRID) [PMID 33961781]; SCARA3 (BioGRID) [PMID 26186194]; SDCBP (IntAct/BioGRID) [PMID 32296183]; SELENON (BioGRID) [PMID 33961781]; SQSTM1 (IntAct/BioGRID) [PMID 20562859]; TAF1 (BioGRID) [PMID 31753913]; TARBP2 (BioGRID) [PMID 33961781]; TRIM10 (IntAct/BioGRID) [PMID 26186194, 28514442, 33961781].
EMILIN3 interacts with VWCE (IntAct/BioGRID) [PMID 28514442, 33961781]; WDR26 (BioGRID) [PMID 33961781]; WDR76 (BioGRID) [PMID 31353912]; YPEL5 (BioGRID) [PMID 33961781]; ZZEF1 (BioGRID) [PMID 33961781].